Organism: Homo sapiens
Source: Probes & Drugs

Targets (4):
- CASP1 (caspase 1): biochemical pActivity 4.5
- CASP7 (caspase 7): biochemical pActivity 4.5
- HSD17B10 (hydroxysteroid 17-beta dehydrogenase 10): biochemical pActivity 4.4
- KDM4E (lysine demethylase 4E): biochemical pActivity 4.4

Compound: PD232644
